Phenotype: microdontia
Species: Rattus norvegicus
Database: Rat Genome Database, Mammalian Phenotype annotations
Description: abnormal reduction in the size of one or more teeth
Identifier: MP:0030088
Synonyms: decreased tooth size; microdont; microdontism; reduced tooth size; small teeth; small tooth
Parent terms: is a abnormal tooth morphology

Genes whose perturbation gives this phenotype (1):
- Csf1r (colony stimulating factor 1 receptor): PMID:30249809
